# secretion

Organism: Homo sapiens
Source: Harmonizome dataset GeneRIF Biological Term Annotations
Set type: biological term
Association: gene-biological term associations from literature-supported statements describing functions of genes
Measurement: association by literature curation

Material that is secreted as a result of the activity of a gland; this activity may range from separating a specific substance of the blood to the elaboration of a new chemical substance. (BRENDA Tissue and Enzyme Source Ontology, BTO_0002979)

Genes (1304):
AANAT ABCA1 ABCB1 ABCB11 ABCB4 ABCB5 ABCC4 ABCC8 ABCG5 ABCG8 ACAN ACE ACE2 ACLY ACP3 ACP5 ACSL3 ACTA1 ACTA2 ACVR1C ADAM10 ADAM12 ADAM17 ADAM19 ADAM33
ADAMTS13 ADAMTS9 ADCY10 ADCYAP1 ADCYAP1R1 ADGRE5 ADIPOQ ADIPOR1 ADIPOR2 ADM ADORA2A ADORA2B ADORA3 ADRA2A ADRA2B ADRB1 ADRB2 AFP AGER AGRP AGT AHNAK AHR AIF1 AIM2
AIMP1 AKR1B10 AKT1 AKT3 ALOX12 ALPL AMBP AMELX AMH ANG ANGPT1 ANGPT2 ANGPTL4 ANGPTL7 ANKH ANKS1B ANO1 ANPEP ANXA1 ANXA2 ANXA3 APBA1 APEX1 APLN APOA1
APOA4 APOA5 APOB APOC1 APOC3 APOD APOE APOM APP APPL1 AQP12A AQP2 AQP4 AQP5 AQP7 AR AREG ARF1 ARF6 ARFIP1 ARNT ARRB1 ARRB2 ASAH1 ASGR1
ASMT ATAD3A ATM ATP13A2 ATP1A1 ATP1B1 ATP2C1 ATP5F1A ATP6V0A1 ATP6V0A2 ATP7B AVP AZU1 B2M BACE1 BACE2 BCL2 BCR BDKRB1 BDNF BEST1 BGLAP BIRC2 BMP1 BMP15
BMP2 BMP4 BMP6 BMP7 BRAF BRCA1 BRMS1 BRS3 BSG BTC C1QTNF12 C1QTNF3 C2CD2L C3 C3AR1 C4BPB C5AR1 C9 CACNA1D CACNA1E CACNA1H CADM1 CADPS CALCA CALCB
CALM3 CALU CAMP CANX CAPN1 CAPN10 CAPN2 CASP1 CASP3 CASP4 CASP8 CASR CAV1 CBLIF CCK CCL11 CCL15 CCL18 CCL19 CCL2 CCL20 CCL21 CCL3 CCL4 CCL5
CCL7 CCL8 CCN1 CCN2 CCN3 CCND2 CCR1 CCR5 CCR6 CD14 CD180 CD1D CD209 CD24 CD274 CD276 CD28 CD300A CD300C CD34 CD36 CD38 CD40 CD40LG CD44
CD46 CD5 CD58 CD5L CD6 CD70 CD74 CD80 CD81 CD82 CD86 CDC42 CDH1 CDH11 CDH3 CDK4 CDK5 CDKAL1 CDKN1A CEACAM1 CEBPB CELA3B CETP CFD CFI
CFTR CGA CGB3 CHEK2 CHGA CHGB CHI3L1 CHIT1 CHRM1 CHRM2 CHRM3 CIDEB CLASP1 CLASP2 CLCA4 CLCN2 CLCN7 CLDN11 CLDN16 CLEC2A CLEC2D CLEC7A CLECL1 CLTRN CLU
CMA1 CMTM5 CNDP1 CNIH1 CNR2 CNTF COCH COL1A1 COL3A1 COL4A1 COL4A2 COL4A5 COL6A3 COMP COMT COPE CORO1A COX10 CP CPB2 CREB1 CRELD2 CRH CRHR2 CRIP2
CRLF1 CRP CRTAM CSE1L CSF1 CSF1R CSF2 CSF2RA CSF3 CTLA4 CTNNB1 CTSB CTSD CTSE CTSF CTSL CTSS CTTN CXCL1 CXCL10 CXCL11 CXCL12 CXCL13 CXCL5 CXCL8
CXCL9 CXCR4 CXCR5 CYBB CYP11B2 CYP19A1 CYP3A4 CYTH2 CYTIP DAB2 DBH DCN DCSTAMP DDAH2 DDC DDIT3 DDR1 DDR2 DEFA1 DEFA3 DEFA5 DEFB1 DEFB103B DEFB4A DERL1
DGAT1 DGAT2 DGKA DHCR24 DIO3 DKK1 DLL4 DNAJB11 DNAJC5 DPH3 DRD2 DRD3 DRD4 DSPP DUOX1 DUOX2 DUSP1 DYM DYNLL1 E2F1 EBAG9 EBI3 ECE1 EDN1 EDNRA
EDNRB EFEMP1 EFNB1 EGF EGFR EIF2AK3 ENG ENPP1 ENPP2 ENTPD1 ENTPD3 EP300 EPAS1 EPHA4 EPHB1 EPHB6 EPO EPOR ERBB2 ERBB3 ERO1A ERP44 ERVW-1 ESPL1 ESR1
ESRRA ETS1 EXOC2 EXOC4 F10 F11 F12 F2 F2R F2RL1 F2RL3 F3 F5 F7 F8 F9 FABP5 FADD FAM3B FAS FASLG FBN1 FCER1A FCER2 FCGR2B
FDPS FFAR1 FFAR2 FFAR3 FGA FGB FGF1 FGF2 FGF21 FGF23 FGF7 FGFR1 FGFR2 FGFR3 FGFR4 FGG FHL2 FKRP FLI1 FLT1 FLT3 FLT3LG FLT4 FN1 FNDC5
FNTA FOS FOSB FOXA1 FOXO1 FOXP3 FSHB FSHR FST FSTL1 FSTL3 FTH1 FTL FURIN FUT2 G6PC2 G6PD GAL GALC GALR1 GAS6 GAST GBF1 GCG GCGR
GCH1 GCK GCLC GCM2 GDF15 GDF5 GDF9 GDNF GET3 GGA1 GH1 GH2 GHR GHRH GHRL GHSR GIP GIPC1 GIPR GJA1 GJA5 GLI2 GLP1R GLRX GLUD1
GNAT3 GNB3 GNG3 GNLY GNMT GNRH1 GNRH2 GNRHR GOLGA4 GOLM1 GOLPH3 GP1BA GPBAR1 GPI GPR119 GPR143 GPR39 GPRC5B GPRC6A GRIA1 GRK2 GRM1 GRPR GSDMA GSK3B
GSR GSTK1 GUCA2A GZMB H4C16 HAMP HAS3 HAVCR1 HAVCR2 HBA1 HBEGF HCAR2 HCRT HDAC3 HERPUD1 HEXB HGF HGS HHEX HIF1A HILPDA HIPK2 HK2 HLA-A HLA-B
HLA-C HLA-DPB1 HLA-DQB1 HLA-DRB1 HLA-DRB4 HLA-G HMGB1 HMGCR HMGN3 HMOX1 HNF1A HNF1B HNF4A HPSE HRH3 HSD11B2 HSP90AA1 HSP90B1 HSPA5 HSPA9 HSPB2 HSPD1 HTR4 HTT HVCN1
HYAL1 IAPP ICAM1 ICOS ICOSLG ID1 ID2 IDO1 IDS IFI16 IFN1@ IFNA1 IFNA2 IFNB1 IFNG IGF1 IGF2 IGF2BP2 IGF2BP3 IGFALS IGFBP1 IGFBP3 IGFBP5 IGHA1 IGHD
IGHE IL10 IL11 IL12A IL12B IL12RB2 IL13 IL15 IL15RA IL17A IL17RA IL17RC IL18 IL1A IL1B IL1RN IL2 IL21 IL22 IL23A IL23R IL27 IL2RA IL31 IL32
IL33 IL33R IL37 IL4 IL5 IL6 IL6ST IL7 IL7R IL9 INHBA INHBC INS INSL3 INSR IPO5 IQSEC3 IRS1 IRS2 ISL1 ITGA2 ITGA2B ITGA5 ITGAV ITGB1
ITGB3 ITGB4 ITGB8 ITM2B ITPR3 JAG2 JAK2 JAK3 JUN KCNA3 KCNB1 KCNH1 KCNH2 KCNIP1 KCNIP2 KCNIP3 KCNIP4 KCNJ1 KCNJ11 KCNJ15 KCNJ5 KCNK2 KCNK3 KCNK9 KCNN2
KCNN4 KCNQ1 KDR KIF11 KIF5B KIR2DL4 KIR2DS1 KIR2DS2 KIT KITLG KL KLF11 KLF12 KLF2 KLF7 KLK1 KLK11 KLK3 KLK8 KLRB1 KLRK1 KRT8 KTN1 LACRT LAIR1
LAMB3 LAMC2 LAMP1 LAMP2 LCAT LCK LCN2 LDLR LEP LEPQTL1 LEPR LGALS1 LGALS13 LGALS3 LGALS8 LGI1 LHB LHCGR LHX3 LIF LIPC LIPE LIPG LITAF LMAN1L
LMAN2L LMTK2 LOXL4 LPA LPL LTB4R LTB4R2 LTBP1 LTBP3 LTF LY96 LYN LYVE1 LYZ MAF MAP1LC3A MAP2K1 MAP2K2 MAP2K4 MAP3K5 MAP4K4 MAPK1 MAPK14 MAPK3 MAPK8
MAPRE1 MAPT MARCKS MATN3 MBL2 MBP MC2R MC3R MCFD2 MCU ME1 MED25 MET MICU1 MIF MIR101-1 MIR145 MIR146A MIR150 MIR205 MIR206 MIR21 MIR214 MIR23B MIR301A
MIR33A MIR506 MLN MMP1 MMP13 MMP2 MMP3 MMP7 MMP9 MPO MSLN MSMB MST1R MTMR9 MTNR1B MTOR MTTP MUC1 MUC2 MUC5AC MUC5B MVK MX1 MYD88 MYO18A
MYO5A MYO6 MYOC MYRIP NAMPT NANOG NBN NCAM1 NCOA4 NCR1 NCR3 NCR3LG1 NCS1 NDFIP1 NDUFAF4 NFAT5 NFATC1 NFE2L2 NFKB1 NFKBIA NGB NGF NKX6-1 NLGN2 NLRC5
NLRP10 NLRP2 NLRP3 NLRP7 NME1 NOD1 NOD2 NODAL NOG NOS2 NOS3 NOTCH3 NOX1 NOX5 NPC1L1 NPC2 NPPA NPPB NPPC NPTX1 NPY NPY4R NR1H2 NR1H4 NR1I2
NR3C1 NR4A3 NR5A2 NRAS NRG1 NTRK2 NTS NUCB2 NUCLEOLIN OAS1 OLR1 OPTN ORMDL3 OS9 OSBPL10 OSM OTUB2 OXT P2RX1 P2RX3 P2RX7 P2RY1 P2RY11 P2RY12 P2RY2
P2RY6 PAEP PAFAH1B2 PAK1 PAPPA PARK7 PASK PAWR PCNT PCSK2 PCSK6 PCSK9 PDCD1 PDCD6 PDE3A PDGFA PDGFB PDGFC PDGFRB PDIA3 PDX1 PDYN PEMT PER3 PF4
PFKFB2 PFKFB3 PGF PGK1 PHB1 PHPT1 PIBF1 PIGV PIK3CA PIK3CB PIK3CG PIP4K2A PKD2 PKD3 PLA2G4A PLA2G5 PLA2G6 PLA2G7 PLAT PLAU PLAUR PLCB1 PLCZ1 PLD1 PLD2
PLEKHM1 PLIN3 PLOD3 PLTP PMEL PNPLA3 POMC PORCN POU1F1 PPARA PPARD PPARG PPARGC1A PPBP PPIA PPIB PPP1CA PPP3R1 PPY PRDM1 PRDX1 PRDX4 PREB PREP PREX1
PRF1 PRKAA1 PRKACA PRKAR1A PRKCA PRKCB PRKCD PRKCE PRKCZ PRKD1 PRKD2 PRKDC PRKG1 PRL PRNP PROC PROK1 PROS1 PROX1 PROZ PRSS1 PRTN3 PSD PTBP1 PTGER2
PTGER3 PTGER4 PTGES PTGIS PTGS2 PTH PTHLH PTK2 PTK2B PTN PTP4A3 PTPN11 PTPN22 PTPN3 PTPRA PTPRC PTPRD PTPRN PTPRN2 PTPRO PTPRS PTPRVP PTTG1 PXDN PYCARD
PYY RAB10 RAB11FIP1 RAB27A RAB27B RAB34 RAB39A RAB3B RAB4A RAB6A RAC1 RAP1A RAP1GAP2 RAPGEF3 RARRES2 RARS1 RASA1 RASL10B RB1 RBP4 RCN3 RECK RELA REM2 REN
RETN RGS2 RHBDD1 RHBDL2 RHBG RHCG RHOA RIGI RIMS1 RLN2 RLN3 RNASE3 ROCK1 RPS6KA5 RS1 RSAD2 RTN3 RTN4 RUNX1 RUNX2 RYR1 RYR2 S100A10 S100A12 S100A4
S100A7 S100A8 S100A9 S100B S1PR1 SAA1 SAA@ SCG3 SCN5A SCT SCUBE2 SEC11A SEC31A SEC62 SEL1L SELE SELL SELP SEMA3B SENP1 SEPSECS SEPTIN4 SEPTIN8 SERGEF SERPINA1
SERPINA12 SERPINB2 SERPINC1 SERPINE1 SERPINF1 SERPINH1 SFTPA1 SFTPA2 SFTPC SFTPD SGK1 SGMS1 SGMS2 SGPP1 SGSH SGTA SHBG SHH SHOX SIGLEC1 SIGLEC15 SIRT1 SIRT4 SLAMF6 SLC12A1
SLC12A2 SLC12A7 SLC13A3 SLC15A1 SLC17A3 SLC22A2 SLC22A4 SLC22A6 SLC22A8 SLC22A9 SLC25A1 SLC25A12 SLC26A2 SLC26A3 SLC26A4 SLC26A9 SLC28A3 SLC29A1 SLC29A2 SLC2A2 SLC30A4 SLC30A8 SLC47A1 SLC47A2 SLC4A2
SLC4A4 SLC6A15 SLC6A4 SLC9A1 SLPI SLURP1 SMAD4 SMN1 SMPD1 SMPD2 SNAP23 SNAPIN SNCA SNCG SNTB2 SOAT1 SOAT2 SOCS1 SOCS3 SOD1 SORL1 SOST SOX4 SP1 SPARC
SPHK1 SPINK1 SPP1 SPPL3 SRC SRD5A1 SRD5A2 SRGN SRP14 SRSF3 SST SSTR1 SSTR2 SSTR5 STAB1 STAMBPL1 STAR STAT1 STAT3 STAT5A STAT6 STEAP3 STIM1 STK4 STX11
STX1A STX3 STX4 STXBP1 STXBP4 STXBP5 SUMF1 SUMF2 SUPT7L SYBU SYK SYT1 SYT2 SYTL1 TAC1 TACR1 TAS1R2 TAS1R3 TBX1 TBX21 TBXA2R TCF7L2 TEC TF TFAP2B
TFEB TFF1 TFF2 TFPI2 TG TGFA TGFB1 TGFB2 TGFB3 TGFBI TGFBR2 TGM2 TH THBD THBS1 THOP1 TIMP1 TIMP2 TLR1 TLR2 TLR3 TLR4 TLR5 TLR6 TLR7
TLR8 TLR9 TM6SF2 TM7SF3 TMSB4X TNF TNFRSF11A TNFRSF11B TNFRSF12A TNFRSF1A TNFRSF6B TNFRSF9 TNFSF10 TNFSF11 TNFSF12 TNFSF13B TNFSF15 TNFSF9 TP53 TP63 TPSAB1 TPT1 TRABD2A TRADD TRAF6
TRIB3 TRIM16 TRIM63 TRPC1 TRPC3 TRPC4 TRPC6 TRPM2 TRPM4 TRPM8 TRPV1 TRPV4 TSG101 TSHR TSLP TSPO TTPA TTR TWIST1 TXN TXNIP TYMP UBQLN1 UCHL1 UCN
UCN2 UCN3 UCP2 UCP3 UMOD UNC13B UNC13D USF1 USO1 USP8 UTS2 UTS2R VAMP1 VAMP2 VAMP3 VAMP8 VCAM1 VCP VDR VEGFA VEGFC VEGFD VHL VIM VIPR1
VMP1 VNN1 VPREB3 VPS13A VPS28 VPS33B VPS4A VSNL1 VTI1B VWF WAS WFS1 WLS WNK1 WNK4 WNT2B WNT3A WNT5A WNT5B WNT9B WWOX WWTR1 XBP1 XIAP YBX1
YWHAB YWHAZ ZBP1 ZFP36
